Organism: Homo sapiens
Source: DIANA-TarBase v9

Targets supported by Chimeric fragments (1):
RAVER1

Targets supported by HITS-CLIP (273):
ACTN1, ADAM23, ADAR, ADGRL4, AFTPH, AKAP9, ANK2, ANK3, ANKRD11, ANKRD26, APH1A, APP, ARID2, ARID3B, ARL8A, ARMH3, ASF1A, ATP2A2, ATP2B2, ATP5PF, AUTS2, AZI2, BABAM2, BAZ2A, BAZ2B,
BBS4, BCL2L2, BCOR, BNIP3L, BTBD3, BTBD8, CASC3, CD200, CDC5L, CDH11, CDH18, CELF1, CEMIP, CHD4, CHD8, CLIP2, CLSTN3, CLTC, CNOT2, CNTFR, CNTN1, COPA, CORO2B, CPEB4, CRIM1,
CRYZL1, CSGALNACT2, CSNK2A2, CTNNB1, DCTN2, DCTN4, DDAH1, DHX35, DHX40, DOCK9, DPYSL2, DPYSL3, DST, DYNC1LI2, DYRK2, EIF4G2, ENC1, ENSG00000256500, ENSG00000266086, ENSG00000268173, ENSG00000285238, EPHA7, EPS8, EXOC5, FAM171A2,
FASN, FBXO11, FHL1, FKBP4, FOXO3B, FSCN1, FZD4, FZR1, GALNT14, GANAB, GAS7, GFM1, GGPS1, GLUL, GNAS, GORASP2, GPKOW, GPR158, GRIA2, GUCY1B1, HECW1, HMGN3, HSDL1, HSP90AA1, HSP90B1,
HSPA1B, HUWE1, IBTK, ID4, IGFBP7, IQSEC2, ITPR3, KALRN, KCNAB2, KCNMA1, KCTD12, KIAA0232, KIF21A, KIF5A, KLHDC2, L3MBTL2, LENG8, LNPK, LRP1, LRP12, MAD2L1BP, MAP1A, MAP1B, MAP2, MAP3K9,
MAP4, MAPKAPK2, MAPKAPK5, MARCHF6, MBD5, MDGA1, MDK, MEF2C, MEF2D, MKRN2, MLLT10, MOB3A, MRPL14, MRPL33, MRRF, MTMR3, MXD1, NF1, NFIX, NLGN3, NLK, NNAT, NOL4L, NOMO1, NOMO3,
NRBP1, NRCAM, NRDC, NSA2, NUTF2, ONECUT2, OXR1, PAFAH1B1, PANK2, PAPOLG, PCBP1, PCDH17, PCMT1, PDIA3, PDS5A, PEDS1, PEDS1-UBE2V1, PHF6, PHYHIPL, PIK3CA, PIK3R2, PKN2, PKNOX2, PLCB1, PLXNA1,
PLXNA4, PPIG, PPM1K, PPP1CC, PPP3CB, PPT2, PRKCA, PSMA5, PSMC3, RAB14, RALGPS2, RBM12, RERE, REV3L, RORB, RPL36, RPL5, RPS3, RSBN1, RUFY3, SAFB, SBF2, SCN2A, SCN8A, SDK2,
SEC23IP, SEC24A, SESN3, SETD3, SGK1, SLC25A4, SLC43A2, SLC61A1, SLITRK5, SMARCC2, SMPD3, SNW1, SPAST, SPIDR, SPTAN1, SPTBN1, SRPK2, SRSF1, SSBP3, STAG1, STAU1, STXBP1, SUPT5H, SYNGR1, SYT1,
TAF3, TAOK1, TAOK3, TARS2, TAX1BP1, TBCE, TBL1XR1, TESK1, TFG, THBS1, TMEM163, TMEM178A, TMEM178B, TMEM9B, TNKS2, TNRC6B, TOM1L2, TRIM3, TRPC4AP, TTC39C, TTL, U2AF2, UAP1, UBA6, UBE2A,
UCHL5, UNC5D, USP31, USP8, WASHC2A, WDR3, YTHDF3, YWHAB, YWHAZ, ZBED4, ZBTB43, ZC3H11A, ZCCHC10, ZFP91, ZFP91-CNTF, ZIC2, ZMAT5, ZNF608, ZNF638, ZNF654, ZNF703, ZNF827, ZSWIM4

Targets supported by HITS-CLIP, PAR-CLIP (8):
NCOA2 MT-ATP6 ZBED6 NCOA1 TMED2 ASH1L NR3C1 ROBO2

Targets supported by PAR-CLIP (71):
APLP2, BAZ1A, C9orf78, CBX5, CDK2, CKAP2, COA7, CZIB, DOCK10, EEF1G, EIF2AK2, ELOVL5, EMD, EP300, FAM114A2, FAM184A, FOXC1, GDE1, GOT2, GRIK3, H1-0, HIPK2, HNRNPU, HYCC2, ILF2,
IQCM, ITGB7, KLHL15, KLHL28, MAP10, MAPRE2, MCRS1, MED13L, MIS18A, MRPS16, MTA3, MTRNR2L1, MTRNR2L7, NAP1L1, NHLRC3, NOL11, NUCLEOLIN, NXT2, PKNOX1, PLCG2, PLPPR2, POLR2F, PPP2R5D, PPP4C, PRC1,
PSMC5, PURA, RCAN1, RIMS3, RXRB, SAR1A, SIX4, SMAD5, SMG1, SNRPD1, SPOCD1, STAG2, TENT4B, TMCC1, TRMT10C, UGP2, XRN1, ZNF551, ZNF678, ZNF84, ZSWIM6

microRNA: hsa-miR-2355-3p
